# CHP1

Organism: Homo sapiens
Source: miEAA, miRTarBase mature

microRNAs (32):
hsa-miR-377-5p, hsa-miR-1910-3p, hsa-miR-4695-5p, hsa-miR-4781-3p, hsa-miR-7-5p, hsa-miR-1827, hsa-miR-3133, hsa-miR-6511a-5p, hsa-miR-455-3p, hsa-miR-4524b-3p, hsa-miR-650, hsa-miR-6807-5p, hsa-miR-6840-3p, hsa-miR-144-3p, hsa-miR-6077, hsa-miR-6499-3p, hsa-miR-665, hsa-miR-6079, hsa-miR-6876-5p, hsa-miR-16-5p, hsa-miR-4252, hsa-miR-3612, hsa-miR-567, hsa-miR-2467-3p, hsa-miR-6828-5p,
hsa-miR-6516-5p, hsa-miR-4257, hsa-miR-4793-3p, hsa-miR-9500, hsa-miR-6086, hsa-miR-4476, hsa-miR-8065
